Bothrops erythromelas: curated Gene Ontology annotations
Source: UniProt-GOA
Evidence codes: EXP inferred from experiment

extracellular region (cellular component, GO:0005576)
- P0C7R8 (Bradykinin-potentiating peptide 13a): located in, EXP PMID:18200607
